# atrial heart septal defect 6

Organism: Danio rerio
Source: Alliance of Genome Resources disease annotations
Evidence codes: IEA electronic annotation

An atrial heart septal defect type 6 that has material basis in heterozygous mutation in the TLL1 gene on chromosome 4q32.

Associated genes (1):
- tll1 (tolloid-like 1): implicated via orthology, IEA based on TLL1 (Hsa)

Identifier: DOID:0110111
Synonyms: ASD6; atrial septal defect 6
Parent terms: is a autosomal dominant disease; is a atrial heart septal defect
